regulation of protein localization to plasma membrane
Xenopus tropicalis, Gene Ontology annotations

Any process that modulates the frequency, rate or extent of protein localization to plasma membrane.

Identifier: GO:1903076
Synonyms: regulation of protein localization in plasma membrane
Parent terms: is a regulation of protein localization to cell periphery; is a regulation of protein localization to membrane
Regulates: regulates protein localization to plasma membrane
Child terms with annotated genes: regulation of Golgi to plasma membrane protein transport (4); negative regulation of protein localization to plasma membrane (2); positive regulation of protein localization to plasma membrane (4); regulation of endosome to plasma membrane protein transport (1)
Aspect: biological process
Evidence codes: IBA biological aspect of ancestor

Genes annotated directly: involved in, IBA (8):
mapkapk2, camk2a, camk2d, camk2g, camk2b, vti1b, crnkl1, mapkapk5

Further genes annotated to more specific terms (8):
lyplal1 gripap1 stac stac3 vamp4 cnst lypla1 stac2
